Organism: Homo sapiens
Source: miEAA, miRTarBase mature

microRNAs (2):
- hsa-miR-181b-5p
- hsa-miR-192-5p

microRNA set: C5orf34
